Organism: Bos taurus
Source: Gene Ontology annotations
Aspect: molecular function
Evidence codes: IEA electronic annotation

Genes annotated directly (2):
- FYN (FYN proto-oncogene, Src family tyrosine kinase): enables, IEA
- NHERF1 (NHERF family PDZ scaffold protein 1): enables, IEA

Further genes annotated to more specific terms (92):
EREG PGF CNTF FGF16 EFEMP1 FGF18 SNX1 IL7 KL GRB2 ADAM17 GLMN IL6ST FLRT2 IL12B AGR2 PIR IL37 FGF7 PTPRJ CSF3 IL1RN SDCBP ARTN FGF8
TIMM50 VAV2 IL21 IRAK4 IL36RN IL1A CADM4 FGF3 IL5 GDNF JAK2 NRTN IL36A ERN1 GRAP PDGFRB IL6R IL12A FGF22 FLRT1 VEGFC PDCL3 FGF19 AREG SOCS5
FGF5 IL6 IL12RB1 CSF2 FGF6 FGF17 FER VEGFA IL3 KLB FGF10 PSPN SNX2 CCDC88A PDGFC TRIP6 IL4 IL23R IL11 VAV3 PDGFA FGF23 LINGO1 HBEGF IL38
IL1B PYCARD FGF2 CDH5 IL2 FGF1 FGF20 IL36B BTC TLR9 FGF4 GREM1 VEGFB IL36G FRS2 IL9 FLRT3

GO term: growth factor receptor binding
Binding to a growth factor receptor.
Identifier: GO:0070851
Parent terms: is a signaling receptor binding
Child terms with annotated genes: fibroblast growth factor receptor binding (22); granulocyte macrophage colony-stimulating factor receptor binding (1); granulocyte colony-stimulating factor receptor binding (1); interleukin-2 receptor binding (3); interleukin-3 receptor binding (1); interleukin-4 receptor binding (1); interleukin-5 receptor binding (2); interleukin-6 receptor binding (6); interleukin-7 receptor binding (1); interleukin-9 receptor binding (1); interleukin-11 receptor binding (1); interleukin-12 receptor binding (5); interleukin-1 receptor binding (12); epidermal growth factor receptor binding (16); platelet-derived growth factor receptor binding (5); hepatocyte growth factor receptor binding (1); vascular endothelial growth factor receptor binding (10); glial cell-derived neurotrophic factor receptor binding (4)
